# pyruvate decarboxylation to acetyl-CoA

Organism: Rattus norvegicus
Source: Gene Ontology annotations
Aspect: biological process
Evidence codes: IBA biological aspect of ancestor; IDA direct assay; IEA electronic annotation; ISO sequence orthology; TAS traceable author statement

The chemical reactions and pathways resulting in the formation of acetyl-CoA from pyruvate.  In most organisms, this pathway links glycolysis to the TCA cycle, by a series of three reactions carried out by a multisubunit complex called the 'pyruvate dehydrogenase complex', even though pyruvate dehydrogenase activity describes only one of those reactions. The combination of the three reactions can be summarized as: pyruvate + coenzyme A + NAD+ -> acetyl-CoA + CO2 + NADH.

Genes annotated directly (9):
- Dld (dihydrolipoamide dehydrogenase): involved in, IDA PMID:7487891; IEA; ISO
- Pdhb (pyruvate dehydrogenase E1 subunit beta): involved in, IDA PMID:7487891; IEA; IBA; ISO
- Dlat (dihydrolipoamide S-acetyltransferase): involved in, IDA PMID:7487891; IEA; IBA; ISO
- Pdhx (pyruvate dehydrogenase complex, component X): involved in, IEA; ISO
- Pdha1 (pyruvate dehydrogenase E1 subunit alpha 1): acts upstream of or within, ISO | involved in, IDA PMID:7487891; IEA; IBA; ISO
- Pdk4 (pyruvate dehydrogenase kinase 4): involved in, TAS PMID:12435272
- Pdha2 (pyruvate dehydrogenase E1 subunit alpha 2): involved in, IDA PMID:7487891; IEA; IBA; ISO
- Mpc2 (mitochondrial pyruvate carrier 2): acts upstream of or within, ISO | involved in, ISO
- Mpc1 (mitochondrial pyruvate carrier 1): acts upstream of or within, ISO | involved in, ISO

Identifier: GO:0006086
Synonyms: acetyl-CoA anabolism from pyruvate; acetyl-CoA biosynthetic process from pyruvate; acetyl-CoA formation from pyruvate; acetyl-CoA synthesis from pyruvate; oxidative decarboxylation of pyruvate; pyruvate dehydrogenase pathway
Parent terms: is a acetyl-CoA biosynthetic process; is a pyruvate metabolic process; part of aerobic respiration
